Organism: Mus musculus
Source: Gene Ontology annotations
Aspect: biological process
Evidence codes: IMP mutant phenotype

Genes annotated directly (1):
- Pitx2 (paired-like homeodomain transcription factor 2): acts upstream of or within, IMP (results in development of hypothalamus) PMID:18206388

GO term: subthalamic nucleus development
The progression of the subthalamic nucleus over time from its initial formation until its mature state. The subthalamic nucleus is the lens-shaped nucleus located in the ventral part of the subthalamus on the inner aspect of the internal capsule that is concerned with the integration of somatic motor function.
Identifier: GO:0021763
Parent terms: is a neural nucleus development; part of subthalamus development
